Transcription factor: CREM (cAMP responsive element modulator) (part 2 of 6)
Species: Homo sapiens
Database: UniBind robust binding sites
Method: ChIP-seq peaks with a well-placed motif match, within 1000 bases of a transcription start site; from most of the collection's experiments

Genes with a site, most supported first, continued:
IFRD1, LOC128031837, ENSG00000288640, SAMTOR, ENSG00000004866, ST7-OT4, ST7-AS1, ENSG00000273571, ENSG00000273596, ENSG00000288635, ING3, AASS, ENSG00000234418, NDUFA5, POT1, ENSG00000224897, GCC1, SND1, ENSG00000240790, UBE2H, ENSG00000244036, KLHDC10, LINC-PINT, TMEM140, CREB3L2,
UBN2, LUC7L2, FMC1, FMC1-LUC7L2, AC083880.1, MKRN1, NDUFB2, NDUFB2-AS1, BRAF, GSTK1, ENSG00000286171, AC073140.2, RNY1, GHET1, PDIA4, ABCB8, TMUB1, ABCF2, ABCF2-H2BK1, RHEB, GALNT11, Metazoa_SRP, XRCC2, ENSG00000214106, LMBR1,
DNAJB6, ESYT2, ENSG00000253695, PINX1, FDFT1, VPS37A, CNOT7, NUDT18, POLR3D, MIR320A, BIN3, EGR3, TNFRSF10B, TNFRSF10B-AS1, CHMP7, SLC25A37, ADRA1A, CCDC25, RNU6-1276P, AC044849.1, SARAF, DCTN6, DCTN6-DT, PPP2CB, ERLIN2,
LOC102723701, ASH2L, LETM2, ADAM9, TM2D2, GINS4, IKBKB, IKBKB-DT, POLB, SLC20A2, SMIM19, THAP1, ENSG00000286837, AC013701.2, TGS1, TMEM68, YTHDF3, ENSG00000270673, PDE7A, ENSG00000272192, CSPP1, COPS5, MRPS28, ZBTB10, SNX16,
LINC02235, E2F5, ENSG00000260493, OTUD6B, OTUD6B-AS1, PDP1, MIR378D2HG, MIR378D2, UQCRB, UQCRB-AS1, LAPTM4B, POP1, RIDA, RNF19A, YWHAZ, KLF10, ENSG00000289653, AZIN1, ENSG00000253320, SLC25A32, DCAF13, EIF3E, EMC2, SYBU, EIF3H,
UTP23, RAD21, RAD21-AS1, MED30, TAF2, AP005717.2, FAM91A1, TYW2, RNF139, RNF139-DT, NSMCE2, WASHC5, TRIB1, CYRIB, ENSG00000253720, PHF20L1, ZFAT, AC083843.2, ENSG00000289405, SLC45A4, ZC3H3, RN7SKP175, AC067930.8, DGAT1, ADCK5,
RECQL4, LRRC14, ZNF34, RPL8, MIR6850, ZNF250, PUM3, ENSG00000289552, CDC37L1, CDC37L1-DT, BRD10, MIR4665, RANBP6, KDM4C, DMAC1, CAAP1, IFT74, C9orf72, TZMP1, NDUFB6, APTX, SMU1, NFX1, UBE2R2, UBAP2,
RN7SKP114, ENSG00000288949, UBAP1, DCTN3, LOC730098, AL162231.2, ENSG00000261215, VCP, CCDC107, RMRP, TLN1, CREB3, MIR6853, RNF38, ZBTB5, TRMT10B, SHB, KLF9, CARNMT1, CEP78, ENSG00000289440, UBQLN1, UBQLN1-AS1, HNRNPK, RMI1,
NAA35, ISCA1, CKS2, NFIL3, SPTLC1, IARS1, IPPK, BICD2, NINJ1, FAM120AOS, MIRLET7A1HG, AOPEP, AL157936.1, ZNF367, AL133477.2, CDC14B, ZNF510, ZNF782, TSTD2, NCBP1, TRMO, AL499604.1, NR4A3, ERP44, INVS,
PGAP4, RNF20, ELP1, ABITRAM, DNAJC25, DNAJC25-GNG10, LRRC37A5P, INIP, FKBP15, SLC31A1, PRPF4, CDC26, WHRN, FBXW2, B3GALT9, PSMD5, GSN, RBM18, MRRF, PPP6C, HSPA5, HSPA5-DT, ZBTB43, LRSAM1, RPL12,
TTC16, PTRH1, SLC25A25, GOLGA2, SWI5, URM1, ODF2, ZER1, LRRC8A, KYAT1, LOC124900275, NTMT1, TOR1B, NUP214, ENSG00000289000, MED27, SETX, AK8, SPACA9, SEC16A, C9orf163, SNHG7, EDF1, SSNA1, ANAPC2,
TMEM203, NDOR1, BX255925.4, PPP2R3B, AL732314.6, AKAP17A, PNPLA4, ENSG00000285679, TBL1X, CLCN4, MSL3, OFD1, TRAPPC2, MOSPD2, FANCB, PIGA, CLTRN, ENSG00000285602, CA5BP1, SYAP1, TXLNG, PDHA1, EIF1AX, ACOT9, EIF2S3,
PDK3, POLA1, DYNLT3, ENSG00000238123, ATP6AP2, CXorf38, MED14, ENSG00000234636, USP9X, DDX3X, KDM6A, ZNF674-AS1, ZNF674, USP11, ARAF, ENSG00000289890, UXT, UXT-AS1, ZNF182, SPACA5, FTSJ1, TBC1D25, HDAC6, PQBP1, TIMM17B,
OTUD5, RNU6-722P, ENSG00000288908, WDR45, ENSG00000288053, PPP1R3F, KDM5C, HUWE1, RRAGB, UBQLN2, LAS1L, YIPF6, ENSG00000289038, OGT, HDAC8, ENSG00000285547, RLIM, UPRT, ATRX, MAGT1, COX7B, PGK1, CENPI, GLA, HNRNPH2,
ARMCX6, ARMCX3, ENSG00000223546, TCEAL8, LL0XNC01-250H12.3, MORF4L2, ENSG00000231154, PRPS1, NXT2, ACSL4, ENSG00000289365, ALG13, WDR44, STEEP1, NKRF, ENSG00000289864, RPL39, LOC107985694, NKAP, ENSG00000282933, CUL4B, ZDHHC9, UTP14A, PHF6, PABIR3,
ZNF449, ZNF75D, MMGT1, SLC9A6, HTATSF1, EOLA2, EOLA2-DT, TREX2, HAUS7, IDH3G, SSR4, EMD, RPL10, AC245140.2, SLC10A3, IKBKG, G6PD, PLEKHN1, ACAP3, PUSL1, DVL1, CCNL2, MRPL20-AS1, MIB2, AL691432.2,
NADK, GNB1-DT, TMEM52, AL590822.1, TNFRSF14, ENSG00000238164, TPRG1L, TP73, KCNAB2, NPHP4, ICMT, ICMT-DT, ACOT7, AL031848.2, KLHL21, TNFRSF9, PARK7, ENSG00000238290, ENSG00000227634, SLC45A1, ENO1, ENO1-AS1, SLC25A33, TMEM201, CLSTN1,
KIF1B, PGD, CENPS, CENPS-CORT, AL139424.1, DFFA, PEX14, TARDBP, MAD2L2, MTHFR, CLCN6, RNU5E-1, AL021155.5, MIIP, TNFRSF8, DHRS3, ENSG00000288927, AC254633.1, PRDM2, TMEM51, TMEM51-AS1, EFHD2, LOC124903852, DNAJC16, SPEN,
SPEN-AS1, ZBTB17, EPHA2, ENSG00000227959, CPLANE2, FBXO42, SZRD1, RNU1-1, AL137802.2, ENSG00000158747, MICOS10, MICOS10-DT, ENSG00000270136, HP1BP3, ALPL, USP48, LINC00339, LINC01635, ENSG00000289694, ID3, RPL11, ELOA, PITHD1, ELOA-AS1, FUCA1,
SRSF10, AL445648.1, SYF2, AL031432.4, RSRP1, AL031432.3, PAQR7, CEP85, SH3BGRL3, RPS6KA1, ARID1A, ENSG00000290006, GPN2, NUDC, LOC105376892, AL445490.1, EYA3, DNAJC8, MED18, SNHG12, SNORA16A, TAF12, AL360012.1, RNU11, GMEB1,
PTPRU, MATN1-AS1, LAPTM5, PEF1, ENSG00000235790, AC114488.3, AL354919.2, TXLNA, CCDC28B, EIF3I, TMEM234, MTMR9LP, ENSG00000290045, HDAC1, AL109945.1, RNF19B, ZSCAN20, ZMYM6, ENSG00000271741, ZMYM4, AGO3, TRAPPC3, MAP7D1, SNIP1, RRAGC,
RRAGC-DT, MACF1, PABPC4, ZMPSTE24, ENSG00000259943, SMAP2, ENSG00000290111, ZFP69B, ZFP69B-DT, ZNF684, CTPS1, ENSG00000204060, ZMYND12, PPCS, YBX1, ENSG00000285728, P3H1, C1orf50, ENSG00000283580, SLC2A1, SLC2A1-DT, AL139289.3, ERI3, DYNLT4, BTBD19,
ENSG00000290041, LINC01144, MMACHC, CCDC163, NASP, ENSG00000289407, TMEM69, KLHL27, MAST2, PIK3R3, POMGNT1, RAD54L, LINC00853, ENSG00000225506, SPATA6, FAF1, CDKN2C, RNF11, EPS15-AS1, OSBPL9, TXNDC12, TUT4, ZYG11A, CPT2, ENSG00000233203,
PCSK9, OMA1, AL035411.3, MYSM1, JUN, ENSG00000290013, LOC101926907, NFIA, DOCK7, DOCK7-DT, FOXD3, FOXD3-AS1, JAK1, MIER1, SLC35D1, SERBP1, GADD45A, DEPDC1, DEPDC1-AS1, AL353771.1, PIGK, ENSG00000289212, FUBP1, PRKACB, ENSG00000271576,
SAMD13, GNG5, ENSG00000284882, SSX2IP, SYDE2, ODF2L, SH3GLB1, CLCA4-AS1, HS2ST1, SELENOF, ENSG00000267561, PKN2, PKN2-AS1, GTF2B, LRRC8B, AL596214.1, LRRC8C, LRRC8C-DT, ENSG00000271949, CDC7, TGFBR3, GFI1, EVI5, MTF2, TMED5,
CCDC18, BCAR3, AL049796.1, DNTTIP2, ALG14, SLC35A3, AC118553.1, ENSG00000283761, SLC71A1, ENSG00000288826, DBT, ENSG00000230287, PRMT6, EEIG2, WDR47, TMEM167B, TMEM167B-DT, ATXN7L2, GNAI3, ENSG00000290117, AMPD2, GNAT2, AL450468.2, CD53, LRIF1,
AL360270.3, CEPT1, DRAM2, LOC101928718, DDX20, CTTNBP2NL, SLC16A1, MAGI3, PHTF1, RSBN1, AL137856.1, PTPN22, HIPK1, HIPK1-AS1, ATP1A1, CD58, TRIM45, WDR3, GDAP2, SEC22B, GPHRA, NBPF25P, NUDT17, PEX11B, GNRHR2,
TXNIP, HJV, RNVU1-8, RNVU1-21, MIR5087, RNVU1-3, BOLA1, H2AC21, SF3B4, OTUD7B, PLEKHO1, ANP32E, RNU2-17P, C1orf54, C1orf56, CDC42SE1, MLLT11, GABPB2, LYSMD1, ENSG00000163156, VPS72, PI4KB, AL391069.3, RIIAD1, S100A2,
GATAD2B, LOC101928059, CRTC2, CREB3L4, RAB13, ENSG00000285641, TPM3, UBAP2L, LTAP1, ATP8B2, UBE2Q1, PMVK, AL451085.1, PYGO2, ENSG00000271380, SHC1, MIR4258, SLC50A1, DPM3, THBS3-AS1, MIR92B, THBS3, MTX1, GBA1, SCAMP3,
CLK2, FDPS, RUSC1, RUSC1-AS1, ENSG00000203761, SYT11, KHDC4, UBQLN4, LAMTOR2, LMNA, TSACC, MEF2D, PRCC, SH2D2A, AL138899.1, AIM2, RNA5SP60, DUSP23, SNHG28, LOC124904434, ENSG00000290105, ENSG00000279430, TAGLN2, IGSF8, PEA15,
DCAF8, F11R, KLHDC9, PFDN2, NIT1, DEDD, UFC1, B4GALT3, ENSG00000289141, AL592295.4, AL592295.5, FCRLA, DUSP12, UHMK1, UAP1, NUF2, RGS5, LOC127814295, MGST3, TADA1, CD247, CREG1, MPC2, DCAF6, TIPRL,
ATP1B1, BLZF1, NME7, SLC19A2, Z99572.1, PIGC, SUCO, PRDX6-AS1, PRDX6, RABGAP1L, RABGAP1L-DT, KIAA0040, TOR1AIP2, CEP350, AL353708.1, LHX4, XPR1, ENSG00000289573, RNASEL, LINC01686, SMG7-AS1, SMG7, ENSG00000289099, RNF2, IVNS1ABP,
ENSG00000273004, RGS2, CDC73, NEK7, PTPRC, LOC124900414, KIF14, DDX59, DDX59-AS1, CAMSAP2, TIMM17A, ELF3, ENSG00000234678, PTPN7, KDM5B, ENSG00000228288, AC098934.4, BTG2, BTG2-DT, ZC3H11A, ZBED6, SNRPE, PIK3C2B, TMCC2, ELK4,
NUCKS1, RAB29, AC119673.1, DYRK3, DYRK3-AS1, MAPKAPK2, YOD1, ENSG00000203709, ENSG00000289071, RNU5A-8P, SLC30A1, BATF3, SMYD2, RRP15, LYPLAL1, LYPLAL1-DT, EPRS1, ENSG00000231529, TAF1A, TAF1A-AS1, BROX, AIDA, DISP1, CNIH4, ENSG00000289962,
ACBD3, MIXL1, ENSG00000275406, PSEN2, ENSG00000288674, ZNF678, LINC02809, OBSCN-AS1, TRIM11, AL139288.1, H2AC25, H2BC26, URB2, TAF5L, TTC13, ARV1, SPRTN, EXOC8, EGLN1, MAP3K21, KCNK1, ENSG00000289305, SLC35F3, LOC124904553, COA6,
COA6-AS1, AL161640.2, IRF2BP2, ENSG00000289377, LNCATV, LINC01348, GNG4, LYST, ERO1B, LGALS8-AS1, HEATR1, MTR, EXO1, ENSG00000288723, LINC01347, SDCCAG8, CEP170, AKT3, ADSS2, BX323046.2, COX20, AHCTF1, ENSG00000227671, SH3BP5L, MIR3124,
ZNF672, PGBD2, LARP4B, PFKP, PITRM1, KLF6, ENSG00000288755, AL513303.1, NET1, TASOR2, GDI2, AL596094.1, FBH1, ANKRD16, IL15RA, PFKFB3, PFKFB3-AS1, SFMBT2, UPF2, SEC61A2, CDC123, NUDT5, OPTN, CCDC3, ENSG00000289266,
AL157392.4, SUV39H2, ENSG00000272853, DCLRE1C, RPP38, RPP38-DT, TRDMT1, VIM, ARL5B, MIR1915HG, MIR1915, SKIDA1, AL358780.1, MLLT10, PIP4K2A, OTUD1, AL512603.2, KIAA1217, PRTFDC1, AL512598.1, ENSG00000285859, PDSS1, SELENOOLP, ENSG00000279212, WAC,
ENSG00000254635, AL590068.1, AL359546.1, ZEB1, ZEB1-AS1, ARHGAP12, EPC1, CCDC7, ENSG00000286409, ITGB1, ITGB1-DT, ZNF248, ENSG00000236514, ZNF33A, CSGALNACT2, CSGALNACT2-DT, SNORD3J, ZFAND4, BMS1P1, MAPK8, ERCC6, OGDHL, AC069547.2, ASAH2B, AL589794.2,
IPMK, CCDC6, ADO, AC067751.1, NRBF2, AC022387.2, DNAJC12, SIRT1, HNRNPH3, PBLD, SLC25A16, CCAR1, SRGN, SUPV3L1, HK1, TACR2, AIFM2, TYSND1, SPOCK2, ENSG00000231471, P4HA1, PPP3CB, PPP3CB-AS1, USP54, POFUT4,
ENSG00000279689, CHCHD1, ENSG00000288823, CAMK2G, AP3M1, SAMD8, VDAC2, ZNF503, ZNF503-AS2, AC010997.3, POLR3A, ZMIZ1-AS1, PPIF, ANXA11, ENSG00000226659, CCSER2, AL844892.2, GLUD1, SHLD2, ATAD1, CFL1P1, PTEN, KLLN, MLDHR, IFIT2,
PANK1, PANK1-AS1, KIF20B, AL157400.3, PCGF5, TNKS2, TNKS2-DT, FGFBP3, FGFBP3-AS1, ENSG00000232805, MYOF, TBC1D12, PAWRP1, SORBS1, ALDH18A1, TCTN3, ENTPD1, ZNF518A, AC021037.1, TM9SF3, LCOR, FRAT1, MMS19, UBTD1, PI4K2A,
ZFYVE27, SLC25A28, ENSG00000260475, ENTPD7, AL133353.1, COX15, CUTC, ENSG00000285932, DNMBP, ERLIN1, BLOC1S2, SCD, ENSG00000231188, NDUFB8, ENSG00000255339, MRPL43, TWNK, SFXN3, KAZALD1-DT, ENSG00000288844, AC010789.2, FBXW4, LDB1, ELOVL3, GBF1,
NFKB2, FBXL15, C10orf95, C10orf95-AS1, TRIM8, ARL3, SFXN2, ENSG00000166272, BORCS7, ENSG00000270316, AL358790.1, PDCD11, ATP5MK, STN1, CFAP43, GSTO1, ITPRIP, XPNPEP1, ADD3, ADD3-AS1, DUSP5, PDCD4, ENSG00000203497, GPAM, TCF7L2,
ENSG00000233547, NHLRC2, DCLRE1A, CCDC186, MIR2110, PDZD8, CACUL1, SFXN4, RGS10, BAG3, MCMBP, ATE1, ENSG00000226864, NSMCE4A, PLEKHA1, IKZF5, ACADSB, BUB3, OAT, LHPP, EDRF1, EDRF1-DT, AL158835.2, MKI67, C10orf143,
TUBGCP2, ZNF511, ZNF511-PRAP1, SIRT3, PSMD13, IFITM3, AC136475.5, B4GALNT4, LRRC56, RASSF7, LMNTD2, POLR2L, TSPAN4, AP2A2, TOLLIP, TOLLIP-DT, DUSP8, KRTAP5-AS1, CTSD, AC068580.1, ENSG00000250644, CD81, TSSC4, SLC67A1, NAP1L4,
ZNF195, RHOG, STIM1, STIM1-AS1, AC090587.2, MIR4687, FHIP1B, CNGA4, DENND2B, NRIP3, NRIP3-DT, DENND5A, RN7SKP50, LINC02709, AMPD3, EIF4G2, LOC101928053, USP47, FAR1, ENSG00000254791, COPB1, MIR6073, C11orf58, PIK3C2A, NUCB2,
NCR3LG1, AC124798.2, TMEM86A, HTATIP2, DNAJC24, RCN1, QSER1, CD59, ENSG00000284969, FBXO3, COMMD9, RAG1, TRAF6, ENSG00000280331, API5, HSD17B12, ACCS, CD82, TSPAN18, PRDM11, ENSG00000254427, PHF21A, AC116021.1, AMBRA1, ATG13,
HARBI1, ZNF408, ARHGAP1, CSTPP1, MADD, SPI1, SLC39A13, SLC39A13-AS1, FNBP4, NUP160, CNOT12, AP000781.1, SSRP1, YPEL4, ZDHHC5, SELENOH, ENSG00000254732, CTNND1, PATL1, PRPF19, CPSF7, SDHAF2, ENSG00000256591, SYT7, TMEM258,
FEN1, MIR611, MIR1908, FADS3, FTH1, ENSG00000279491, ROM1, EML3, GANAB, BSCL2, TTC9C, RNU2-2, FERMT3, CATSPERZ, MAP4K2, MIR194-2HG, ARL2, ARL2-SNX15, ENSG00000270775, SAC3D1, SYVN1, CAPN1, CAPN1-AS1, POLA2, ENSG00000285816,
AP000944.6, SLC25A45, FRMD8, ENSG00000290057, NEAT1, ENSG00000289883, ENSG00000290061, MALAT1, AP000769.2, ENSG00000278217, TALAM1, ENSG00000290026, EHBP1L1, ENSG00000289339, MAP3K11, PCNX3, RELA, RELA-DT, SNX32, CFL1, MUS81, FIBP, CCDC85B, SART1, SF3B2,
YIF1A, AP001107.5, NPAS4, DPP3, ENSG00000255517, BBS1, CCS, CCDC87, RBM14, RBM14-RBM4, RBM4B, PC, MIR6860, KDM2A, CLCF1, ENSG00000256514, AP003419.3, RAD9A, TMEM134, AIP, PITPNM1, NDUFV1, NDUFV1-DT, CHKA, ENSG00000255236,
KMT5B, C11orf24, LOC105369363, LRP5, MRGPRF, MRGPRF-AS1, ENSG00000255606, CCND1, FADD, PPFIA1, ENSG00000289074, CTTN, ENSG00000246889, DHCR7, DHCR7-DT, ENSG00000285693, ATG16L2, FCHSD2, RELT, PLEKHB1, RAB6A, AP002770.1, POLD3, EMSY, EMSY-DT,
INTS4, USP35, KCTD21, AP003086.1, GAB2, PRCP, DDIAS, RAB30-DT, CCDC90B, ENSG00000255234, TMEM126A, EED, ENSG00000288809, CHORDC1, ENSG00000280367, TAF1D, BKGD, ENSG00000284057, MRE11, ANKRD49, FUT4, ENDOD1, ENSG00000245552, CCDC82, JRKL,
ARHGAP42, ARHGAP42-AS1, BIRC3, TMEM123-DT, DYNC2H1, CASP4, SLC35F2, RAB39A, CUL5, AP003307.1, NPAT, ATM, EXPH5, ENSG00000287245, FDX1, SIK2, AP001781.1, DLAT, ZW10, SIK3, AP000936.1, FXYD2, IL10RA, KMT2A, DDX6,
AP004609.1, SLC37A4, HYOU1, VPS11, LOC124902769, DPAGT1, ENSG00000289124, OAF, TLCD5, GRIK4, SC5D, VWA5A, MSANTD2, MSANTD2-AS1, TMEM218, ENSG00000289631, CHEK1, ENSG00000288907, HYLS1, ETS1, MIR6090, APLP2, VPS26B, NCAPD3, KDM5A,
CCDC77, NINJ2, NINJ2-AS1, WNK1, RAD52, MIR3649, ADIPOR2, AC005293.1, ENSG00000256902, CCND2, ENSG00000285901, TIGAR, FERRY3, RAD51AP1, SCNN1A, ENSG00000255966, CHD4, ENSG00000285238, ING4, AC125494.1, CDCA3, USP5, PEX5, AC018653.1, AC006581.1,
LOC105369728, ENSG00000291107, CD69, STYK1, LINC02366, SMIM10L1, AC134349.1, RNU7-60P, ETV6, DUSP16, CDKN1B, DDX47, H4C16, ARHGDIB, AEBP2, PYROXD1, RN7SL38P, SSPN-AS1, ITPR2, TM7SF3, MED21, BMAL2, IPO8, AC012673.1, FLJ13224,
DENND5B-AS1, ENSG00000233381, BICD1, BICD1-AS1, YARS2, AC087588.3, ALG10, CPNE8, ENSG00000257718, GXYLT1, TWF1, TMEM117, SLC38A1, SLC38A4-AS1, AC008035.1, RPAP3, ENSG00000257433, ASB8, CCDC184, ENSG00000269514, WNT1, KMT2D, ENSG00000258017, TUBA1A, MCRS1,
TMBIM6, RACGAP1, CERS5, SLC11A2, POU6F1, KRT8, KRT18, EIF4B, TNS2-AS1, SPRYD3, ITGB7, RARG, ESPL1, MAP3K12, CALCOCO1, HOXC4, SMUG1, COPZ1, ENSG00000289854, PDE1B, BLOC1S1, ENSG00000258311, CD63, CD63-AS1, GDF11,
ORMDL2, SARNP, DGKA, RAB5B, RPS26, AC034102.3, RNF41, COQ10A, CS, ENSG00000257303, PAN2, RBMS2, ATP5F1B, ENSG00000278400, AC026120.3, NAB2, LRP1, COXFA4L2, ARHGAP9, MARS1, DDIT3, LOC128125814, MBD6, MARCHF9, TSFM,
ATP23, MON2, MIRLET7IHG, AC048341.2, AC025262.4, TMBIM4, ENSG00000228144, HELB, CAND1, RAP1B, ENSG00000289173, SLC35E3, RAB3IP, RAB3IP-DT, LGR5, GLIPR1L2, GLIPR1, NAP1L1, OSBPL8, ENSG00000257526, PPP1R12A, PPP1R12A-AS1, ATP2B1, ATP2B1-AS1, LINC01619,
EEA1, LOC105369908, AC138123.1, NUDT4, ENSG00000257252, UBE2N, SOCS2-AS1, NR2C1, CDK17, LINC02453, IKBIP, ENSG00000257489, GOLGA2P5, ACTR6, ARL1, CHPT1, DRAM1, RPL9P24, IGF1, NT5DC3, ENSG00000257327, HSP90B1, MIR3652, TDG, ENSG00000288744,
ALDH1L2, WASHC4, RIC8B, ENSG00000257545, PRDM4-AS1, PRDM4, ENSG00000258072, FICD, LINC01498, SART3, CORO1C, USP30, KCTD10, UBE3B, GLTP, AC007834.1, TCHP, PPTC7, SH2B3, TRAFD1, DDX54, RITA1, PLBD2, TBX3, MAP1LC3B2,
SPRING1, RNFT2, PEBP1, PRKAB1, BICDL1, GCN1, PXN, PLA2G1B, COX6A1, ENSG00000111780, DYNLL1, SRSF9, NRAV, RNF10, LOC128071547, POP5, SPPL3, OASL, P2RX4, ORAI1, TMEM120B, RHOF, AC084018.2, LINC01089, MLXIP,
CLIP1, ZCCHC8, AC127002.2, RSRC2, KNTC1, ENSG00000280138, RILPL2, NCOR2, DHX37, SLC15A4, ENSG00000279283, EP400, FBRSL1, PGAM5, CHFR, ENSG00000236617, ZNF268, ZMYM5, IFT88, LOC105370103, EEF1AKMT1, LATS2, SKA3, MRPL57, MIPEPP3,
LOC101928764, TNFRSF19, MIPEP, PCOTH, SPATA13, ENSG00000273167, NUP58, AL590787.1, CDK8, MTIF3, ENSG00000261485, SLC7A1, LINC00426, USPL1, ALOX5AP, FRY, ENSG00000237637, N4BP2L1, SPART-AS1, SPART, SMAD9, ELF1, RGCC, AKAP11, ENSG00000233259,
ZC3H13, CPB2-AS1, LRRC63, RUBCNL, RNU2-6P, PHF11, EBPL, SPRYD7, RNASEH2B, ENSG00000233672, INTS6-AS1, INTS6, VPS36, SUGT1, SUGT1-DT, TBC1D4, RBM26, RBM26-AS1, NDFIP2, NDFIP2-AS1, SPRY2, ABCC4, DNAJC3, DNAJC3-DT, UBAC2,
UBAC2-AS1, GPR183, ENSG00000285448, ENSG00000203441, ERCC5, LOC101927712, RAB20, NAXD, NAXD-AS1, ANKRD10, TUBGCP3, ATP11A, ENSG00000274922, MCF2L, F10-AS2, TFDP1, OSGEP, APEX1, ENSG00000259060, ANG, ENSG00000259130, AL161668.1, RPGRIP1, SUPT16H, LOC107984643,
CHD8, TOX4, RAB2B, TRAV40, ENSG00000259003, ENSG00000259054, DAD1, REM2, RBM23, ENSG00000237054, HAUS4, MIR4707, ENSG00000280129, ACIN1, C14orf119, ENSG00000270433, NRL, DCAF11, TM9SF1, ENSG00000288820, CHMP4A, ENSG00000254692, MDP1, ENSG00000260669, TINF2,
ENSG00000289979, KHNYN, CBLN3, GZMB, SCFD1, AP4S1, STRN3, HECTD1, DTD2, ENSG00000203546, RNU6-8, SPTSSA, EAPP, BAZ1A, SRP54, ENSG00000258704, ENSG00000151327, BRMS1L, AL162311.3, MBIP, AL132857.1, FOXA1, TTC6, SEC23A, SEC23A-AS1,
GEMIN2, PNN, PNN-AS1, MIA2, MIA2-AS1, FBXO33, LOC105370460, PRPF39, PRPF39-DT, MIS18BP1, RPL36AL, MGAT2, KLHDC2, ARF6, ENSG00000214900, ENSG00000289531, SOS2, DMAC2L, MAP4K5, ATL1, SAV1, ENSG00000289866, LOC105370489, PTGER2, ENSG00000289424,
ERO1A, DDHD1, DDHD1-DT, CNIH1, ENSG00000285774, GCH1, TMEM260, NAA30, JKAMP, L3HYPDH, DHRS7, LOC101927702, HIF1A, ENSG00000258777, WDR89, LOC105370532, SGPP1, ESR2, AL161756.1, ZBTB25, ZBTB1, LINC02324, ATP6V1D, EIF2S1, PIGH,
RDH11, RAD51B, ENSG00000289626, DCAF5, SUSD6, MAP3K9, MAP3K9-DT, PCNX1, AC004817.3, DCAF4, RBM25, ENSG00000133961, PNMA1, MIDEAS, MIDEAS-AS1, LINC02274, PTGR2, ENSG00000258653, COQ6, FAM161B, ABCD4, YLPM1, MLH3, NEK9, AL049780.2,
FOS, JDP2, ENSG00000259319, ENSG00000289918, TGFB3, IFT43, GPATCH2L, VASH1, ENSG00000258569, AC007686.4, LINC02288, POMT2, GSTZ1, SEL1L, GALC, FOXN3, FOXN3-AS1, TDP1, TRIP11, ATXN3, CPSF2, NDUFB1, GOLGA5, AL132642.1, DDX24,
IFI27L1, SNHG10, RNU1-47P, YY1, ENSG00000258982, ENSG00000258666, LINC00239, DYNC1H1, HSP90AA1, ANKRD9, RCOR1, TNFAIP2, ENSG00000259717, CKB, BAG5, COA8, ENSG00000256500, MIR4710, ENSG00000279140, CLBA1, CDCA4, GPR132, BRF1, TUBGCP5, KLF13,
OTUD7A, AVEN, DPH6, DPH6-DT, ENSG00000259280, MEIS2, LINC01852, ENSG00000175779, SRP14, SRP14-DT, BMF, BUB1B, ENSG00000137843, INAFM2, RMDN3, GCHFR, DNAJC17, ZFYVE19, CHAC1, EXD1, CHP1, OIP5-AS1, NDUFAF1, ITPKA, JMJD7-PLA2G4B,
JMJD7, AC020659.2, SPTBN5, LOC105370792, TMEM87A, GANC, TTBK2, TMEM62, CCNDBP1, AC068724.1, LOC124903478, MAPDA, LCMT2, SERF2, SERINC4, HYPK, GOLM2, ENSG00000289277, EIF3J, EIF3J-DT, SPG11, B2M, PATL2, TRIM69, AC051619.7,
SLC28A2-AS1, AC051619.11, AFG2B, COXFA4L3, BLOC1S6, ENSG00000260170, SHC4, EID1, MIR4716, DTWD1, FAM227B, SLC27A2, USP8, SCG3, LYSMD2, LEO1, MAPK6-DT, ENSG00000259712, AC023906.3, GNB5, ENSG00000259577, MYO5A, ATOSA, ENSG00000287500, RSL24D1,
TEX9, LINC03065, ADAM10, ENSG00000286897, MINDY2, MINDY2-DT, SLTM, RNF111, MYO1E, ENSG00000259238, ANXA2, RORA, AC009560.1, VPS13C, ENSG00000259251, TLN2, AC007950.2, HERC1, SNX1, CIAO2A, PIF1, AC069368.2, AC013553.3, RNU5B-1, HACD3,
MAP2K1, SMAD6, SMAD3, PIAS1, TLE3, UACA, PKM, PARP6, CELF6, ENSG00000273025, HEXA, HEXA-AS1, ENSG00000260729, BBS4, HIGD2B, NPTN, STRA6, SEMA7A, ARID3B, CLK3, AC100835.1, FAM219B, PPCDC, PRMT2IP, NEIL1,
ENSG00000275645, SNUPN, ENSG00000260235, IMP3, ENSG00000246877, LOC101929408, UBE2Q2, FBXO22, RCN2, SKIC8, AC090607.5, PSMA4, CTSH, FDPSP9, FAH, MESD, TLNRD1, ENSG00000277782, MEX3B, AP3B2, WHAMM, ZSCAN2, ENSG00000291159, WDR73, ZNF592,
ENSG00000286505, PDE8A, KLHL25, AEN, MIR9-3HG, AC133637.2, KIF7, IDH2, ENSG00000259685, SEMA4B, GDPGP1, CIB1, ENSG00000284626, LINC01585, RN7SL363P, UNC45A, HDDC3, VPS33B, VPS33B-DT, AC068831.6, ENSG00000284946, SV2B, AC127520.1, ENSG00000272888, ARRDC4,
MEF2A, SPATA41, CHSY1, SNRPA1, SNRPA1-DT, TARS3, LUC7L, FAM234A, MRPL28, METTL26, JMJD8, CIAO3, UBE2I, AC120498.9, TSR3, GNPTG, UNKL, CLCN7, JPT2, NME3, EME2, NUBP2, SPSB3, HAGH, FAHD1,
LINC00254, ENSG00000289722, SYNGR3, AC005606.2, NTHL1, TSC2, TRAF7, SNORD60, SNHG19, ENSG00000281010, ABCA3, ABCA17P, TEDC2, ENSG00000260874, TBC1D24, ATP6V0C, ENSG00000259784, AMDHD2, MIR3178, PRSS30P, LOC101929566, FLYWCH1, PAQR4, AC004233.3, AC004233.1,
AC004233.2, LOC100128770, IL32, AC108134.2, AJ003147.1, OR1F1, ZNF263, TIGD7, ZNF75A, TRAP1, CREBBP, LOC105371062, TFAP4, NUDT16L1, ZNF500, ALG1, NAGPA, ENSG00000140650, TMEM186, USP7, NUBP1, ENSG00000289073, RMI2, LOC105371083, ZC3H7A,
RSL1D1, ENSG00000263307, AC010333.3, ENSG00000262801, ERCC4, MIR365A, PARN, BFAR, SYT17, VPS35L, GPRC5B, ERI2, LYRM1, DCUN1D3, ABCA15P, ENSG00000283421, ENSG00000291073, ENSG00000258186, METTL9, POLR3E, NDUFAB1, RBBP6, ARHGAP17, ENSG00000260714, ENSG00000262587,
LCMT1P1, KDM8, IL21R, RNY1P10, APOBR, ATXN2L, AC145285.3, AC145285.6, TUFM, AC133550.3, RABEP2, ENSG00000205534, ENSG00000279583, AC009133.2, ENSG00000280607, PRRT2, ENSG00000238045, ENSG00000280893, PAGR1, ASPHD1, KCTD13, ENSG00000247735, TMEM219, ALDOA, AC093512.1,
TBX6, YPEL3, YPEL3-DT, DCTPP1, SEPHS2, ZNF688, AC002310.2, ZNF785, AC093249.2, ZNF689, ENSG00000289491, PRR14, PHKG2, ENSG00000280211, FBXL19, FBXL19-AS1, BCKDK, FUS, ENSG00000289930, ZNF843, AC074050.2, CLUHP3, ZNF267, VPS35, GPT2,
NETO2, PHKB, ITFG1, SIAH1, ADCY7, NOD2, CYLD, CYLD-AS1, MIR3181, CHD9, AKTIP, ENSG00000288801, ENSG00000245694, MT2A, NUP93, NUP93-DT, HERPUD1, RSPRY1, PSME3IP1, ENSG00000260828, ADGRG1, KATNB1, LOC388282, CFAP263, GINS3,
AC009118.2, CNOT1, SLC38A7, GOT2, ENSG00000245768, CIAO2B, CES2, PHAF1, SLC9A5, ZDHHC1, ATP6V0D1, ATP6V0D1-DT, RIPOR1, CENPT, THAP11, ENSG00000261884, PSMB10, DPEP2, RNA5SP429, TANGO6, TERF2, LOC100420066, PDPR, AARS1, FCSK,
TAT-AS1, ZFHX3-AS1, LINC01572, ENSG00000279591, GLG1, MLKL, CFDP1, AC009163.7, ENSG00000291051, TMEM231, AC025287.2, GABARAPL2, KARS1, ENSG00000166848, DYNLRB2, ENSG00000259867, ATMIN, ENSG00000260213, GCSH, ENSG00000260643, ENSG00000284512, CMIP, AC099524.1, ENSG00000289733, SDR42E1,
HSBP1, CDH13-AS2, ENSG00000288849, MBTPS1, ENSG00000260018, MEAK7, ENSG00000261471, KIAA0513, ENSG00000289551, MIR5093, COX4I1, EMC8, IRF8, FBXO31, KLHDC4, ENSG00000260498, ENSG00000260443, GALNS, TRAPPC2L, CBFA2T3, AC135782.3, ENSG00000197912, CHMP1A, SPATA33, SPATA2L,
FANCA, TCF25, DRC4, VPS53, TLCD3A, GEMIN4, DBIL5P, TIMM22, CRK, INPP5K, PITPNA-AS1, RILP, MIR212, MIR132, HIC1, SMG6, TSR1, ENSG00000289388, PAFAH1B1, CLUH, AC005696.1, TRPV3, P2RX1, UBE2G1, MYBBP1A,
ARRB2, ZMYND15, CXCL16, PSMB6, MINK1, PFN1, SPAG7, AC004771.4, CAMTA2, AC004771.3, ZNF594, ZNF594-DT, C1QBP, DHX33, ENSG00000262099, DERL2, MIS12, NLRP1, ENSG00000274114, ENSG00000290366, TEKT1, BACC1, BCL6B, SLC16A13, DLG4,
DVL2, EIF5A, NEURL4, KCTD11, AC113189.1, EIF4A1, ENSG00000264772, SNORA48, MPDU1, MPDU1-AS1, SHBG, ENSG00000288748, ENSG00000288929, CYB5D1, NAA38, ALOXE3, SNORD118, MIR4521, BORCS6, LINC00324, CTC1, RPL26, ENSG00000263809, ENSG00000288750, NDEL1,
ZNF18, ENSG00000289910, ENSG00000251537, AC005324.5, AC093484.2, ENSG00000277108, SNORD49A, AC093484.4, FLCN, ENSG00000264187, RASD1, PEMT, AC020558.1, DRC3, TOM1L2, GID4, ATPAF2, AC087164.1, MIEF2, TVP23B, EPN2-AS1, B9D1, AC124066.1, SPECC1, LINC03146,
POLDIP2, VMA12, ENSG00000258924, ALDOC, SPAG5, ENSG00000227543, BLTP2, NEK8, AC010761.6, LOC101927018, BLMH, CPD, CRLF3, RPS17P3, ADAP2, ENSG00000265118, RAB11FIP4, UTP6, ENSG00000277511, ZNF207, MIR632, MYO1D, LIG3, RFFL, SLFN5,
AC022916.1, ENSG00000289211, ENSG00000267312, SLFN12L, PEX12, TAF15, AC015849.2, LOC101927369, AATF, DUSP14, ENSG00000289110, EPOP, MIR4734, AC006449.6, PLXDC1, MED1, MIEN1, IKZF3, NR1D1, WIPF2, CDC6, TOP2A, ENSG00000279775, SMARCE1, AC073508.3,
P3H4, FKBP10, KLHL11, NKIRAS2, RAB5C, ENSG00000267261, ENSG00000267658, KCNH4, HSD17B1-AS1, MLX, PSMC3IP, AC067852.5, AC100793.2, BECN1, MIR6781, PTGES3L-AARSD1, RUNDC1, PTGES3L, RND2, LOC124904138, LINC00910, ENSG00000288909, WHSC1L2P, TMEM101, LSM12,
HDAC5, UBTF, AC003102.1, ENSG00000288877, SLC25A39, LOC124904009, PLCD3, ACBD4, HEXIM1, AC142472.1, ENSG00000233483, ENSG00000267278, KANSL1, KANSL1-AS1, ENSG00000291018, ENSG00000261575, GOSR2, ENSG00000261886, ENSG00000262633, ENSG00000262879, ITGB3, ENSG00000259753, AC068234.3, PNPO, ENSG00000234494,
CDK5RAP3, SNX11, HOXB7, HOXB9, SNF8, ENSG00000289021, PHOSPHO1, FLJ40194, SPOP, PDK2, H1-9P, LRRC59, ACSF2, MYCBPAP, AC021491.1, MBTD1, UTP18, HLF, MMD, DGKE, C17orf67, SCPEP1, VEZF1, ENSG00000280233, DYNLL2,
DYNLL2-DT, MKS1, LPO, LOC105371841, TSPOAP1-AS1, MTMR4, ENSG00000289147, LOC124904154, RNU1-108P, PRR11, SKA2, SMG8, GDPD1, RNFT1, RNFT1-DT, AC025048.7, LOC100996660, USP32, APPBP2, ENSG00000259349, CYB561, DCAF7, ENSG00000288894, TACO1, SMARCD2,
TCAM1P, ERN1, ENSG00000289957, TEX2, POLG2, ENSG00000271779, AMZ2P1, PSMD12, NOL11, KPNA2, ENSG00000237854, LOC124904048, ENSG00000291214, AMZ2, AC005332.1, ARSG, WIPI1, PRKAR1A, CDC42EP4, MRPL58, KCTD2, MIF4GD, MIF4GD-DT, SLC25A19, GRB2,
MIR3678, TRIM65, AC087289.2, EXOC7, SPHK1, AANAT, UBE2O, LOC105274304, MXRA7, JMJD6, METTL23, TNRC6C, ENSG00000267676, ENSG00000289922, CYTH1, ENGASE, CBX8, CBX4, AC116025.2, GAA, EIF4A3, ENSG00000279259, RNF213, ENDOV, RNF213-AS1,
CHMP6, SLC38A10, RENO1, AC110285.5, ACTG1, ENSG00000289182, NPLOC4, TSPAN10, HGS, ARL16, SLC25A10, MCRIP1, ARHGDIA, MAFG, MILIP, PYCR1, ASPSCR1, GPS1, RFNG, CCDC57, SLC16A3, HEXD, OGFOD3, NARF, NARF-AS2,
RAB40B, ENSG00000289945, FN3K, QTGAL, CLUL1, ENOSF1, YES1, AP000894.4, EMILIN2, ENSG00000289061, MYL12A, AP005329.3, TGIF1, ENSG00000177337, AP002478.2, ZBTB14, ANKRD12, NDUFV2-AS1, RALBP1, VAPA, NAPG, GNAL, AP005137.2, TUBB6, AFG3L2,
SPIRE1, PSMG2, CEP76, SEH1L, LDLRAD4, MIR4526, MC5R, SNRPD1, RBBP8, AC090912.1, MIR4741, SS18, DSG2, TRAPPC8, AC009831.1, ZNF24, SETBP1-DT, EPG5, ARK2N, PIAS2, KATNAL2, SMAD2, SMAD7, C18orf32, AC100778.3,
MIR1539, MBD1, MBD2, POLI, ENSG00000277324, NEDD4L, AC105105.1, ALPK2-AS1, LMAN1, PMAIP1, PHLPP1, BCL2, SERPINB8, LOC105372165, ENSG00000264845, RTTN, LOC105372180, TIMM21, FBXO15, ZNF407, ZNF407-AS1, AC015819.2, ZNF516, ENSG00000266256, ZNF236
